# 18S rRNA cytidine N-acetyltransferase activity

Organism: Bos taurus
Source: Gene Ontology annotations
Aspect: molecular function
Evidence codes: IBA biological aspect of ancestor; IEA electronic annotation

Catalysis of the reaction: a cytidine in 18S rRNA + acetyl-CoA + ATP + H2O = an N(4)-acetylcytidine in 18S rRNA + ADP + phosphate + CoA + H+.

Genes annotated directly (1):
- NAT10 (N-acetyltransferase 10): enables, IBA; IEA

Identifier: GO:1990883
Parent terms: is a N-acetyltransferase activity; is a catalytic activity, acting on a rRNA
